Organism: Homo sapiens
Source: miEAA, miRTarBase mature

microRNAs (49):
hsa-miR-126-5p, hsa-miR-6873-3p, hsa-miR-8069, hsa-miR-548z, hsa-miR-4727-3p, hsa-miR-98-5p, hsa-miR-4480, hsa-miR-548d-3p, hsa-miR-1264, hsa-miR-548aj-3p, hsa-miR-548ac, hsa-miR-567, hsa-miR-548j-3p, hsa-miR-548ah-3p, hsa-let-7a-5p, hsa-let-7i-5p, hsa-let-7d-5p, hsa-miR-6830-3p, hsa-miR-4257, hsa-let-7c-5p, hsa-miR-548x-3p, hsa-miR-3677-5p, hsa-miR-3926, hsa-miR-4263, hsa-miR-4500,
hsa-miR-3927-3p, hsa-miR-548am-3p, hsa-miR-6809-3p, hsa-miR-6845-3p, hsa-miR-6831-5p, hsa-miR-4460, hsa-miR-4768-5p, hsa-miR-4458, hsa-miR-548h-3p, hsa-miR-548ae-3p, hsa-miR-155-5p, hsa-miR-3184-3p, hsa-miR-548bb-3p, hsa-let-7f-5p, hsa-miR-215-5p, hsa-miR-192-5p, hsa-let-7e-5p, hsa-miR-548s, hsa-miR-297, hsa-let-7b-5p, hsa-let-7g-5p, hsa-miR-6833-3p, hsa-miR-944, hsa-miR-548aq-3p

microRNA set: GATM
